Phenotype: Elevated circulating LDL-C concentration
Species: Homo sapiens
Database: Human Phenotype Ontology gene annotations
Description: The concentration of low-density lipoprotein cholesterol in the blood circulation is above the upper limit of normal.
Identifier: HP:0003141
Synonyms: Elevated low-density lipoprotein cholesterol concentration; Elevated low-density lipoprotein cholesterol level; Elevated low-density lipoprotein cholesterol level in blood; Hyperbetalipoproteinemia; Increased beta-lipoproteins; Increased circulating LDL level
Parent terms: is a Hyperlipoproteinemia; is a Abnormal LDL cholesterol concentration

Genes with this phenotype in their diseases (33):
- PCSK9 (proprotein convertase subtilisin/kexin type 9): Homozygous familial hypercholesterolemia (ORPHA:391665, obligate)
- VMA12 (vacuolar ATPase assembly factor VMA12): TMEM199-CDG (OMIM:616829, 6/7)
- LIPA (lipase A, lysosomal acid type): lysosomal acid lipase deficiency (OMIM:278000, 1/1)
- VMA22 (vacuolar ATPase assembly factor VMA22): CCDC115-CDG (OMIM:616828, 5/5)
- CEP19 (centrosomal protein 19): obesity due to CEP19 deficiency (OMIM:615703, 2/11)
- SLC7A7 (solute carrier family 7 member 7): Lysinuric protein intolerance (ORPHA:470, frequent)
- SLC25A13 (solute carrier family 25 member 13): Neonatal intrahepatic cholestasis due to citrin deficiency (ORPHA:247598, occasional)
- EMD (emerin): X-linked Emery-Dreifuss muscular dystrophy (ORPHA:98863, frequent)
- CELA2A (chymotrypsin like elastase 2A): abdominal obesity-metabolic syndrome 4 (OMIM:618620, 5/16)
- PPP1R17 (protein phosphatase 1 regulatory subunit 17): hypercholesterolemia, familial, 1 (OMIM:143890)
- SMPD1 (sphingomyelin phosphodiesterase 1): Chronic visceral acid sphingomyelinase deficiency (ORPHA:77293, frequent); Niemann-Pick disease type B (OMIM:607616, 23/44); Chronic neurovisceral acid sphingomyelinase deficiency (ORPHA:618891, occasional)
- LPL (lipoprotein lipase): hyperlipidemia, familial combined, LPL related (OMIM:144250)
- APOA2 (apolipoprotein A2): hypercholesterolemia, familial, 1 (OMIM:143890)
- ABCA2 (ATP binding cassette subfamily A member 2): intellectual developmental disorder with poor growth and with or without seizures or ataxia (OMIM:618808, 2/2)
- SYNE2 (spectrin repeat containing nuclear envelope protein 2): Autosomal dominant Emery-Dreifuss muscular dystrophy (ORPHA:98853, frequent)
- ABCG5 (ATP binding cassette subfamily G member 5): Homozygous familial hypercholesterolemia (ORPHA:391665, obligate)
- TTPA (alpha tocopherol transfer protein): familial isolated deficiency of vitamin E (OMIM:277460)
- LDLR (low density lipoprotein receptor): Homozygous familial hypercholesterolemia (ORPHA:391665, obligate); hypercholesterolemia, familial, 1 (OMIM:143890)
- LMNA (lamin A/C): familial partial lipodystrophy, Dunnigan type (OMIM:151660, 25/110); Emery-Dreifuss muscular dystrophy 3, autosomal recessive (OMIM:616516, occasional); Autosomal recessive Emery-Dreifuss muscular dystrophy (ORPHA:98855, frequent); 1 more
- DYRK1B (dual specificity tyrosine phosphorylation regulated kinase 1B): abdominal obesity-metabolic syndrome 3 (OMIM:615812, 10/27)
- GHR (growth hormone receptor): hypercholesterolemia, familial, 1 (OMIM:143890)
- LDLRAP1 (low density lipoprotein receptor adaptor protein 1): Homozygous familial hypercholesterolemia (ORPHA:391665, obligate)
- TMEM43 (transmembrane protein 43): Autosomal dominant Emery-Dreifuss muscular dystrophy (ORPHA:98853, frequent)
- CYP7A1 (cytochrome P450 family 7 subfamily A member 1): Hypercholesterolemia due to cholesterol 7alpha-hydroxylase deficiency (ORPHA:209902, very frequent)
- ABCG8 (ATP binding cassette subfamily G member 8): Homozygous familial hypercholesterolemia (ORPHA:391665, obligate)
- EPHX2 (epoxide hydrolase 2): hypercholesterolemia, familial, 1 (OMIM:143890)
- FHL1 (four and a half LIM domains 1): X-linked Emery-Dreifuss muscular dystrophy (ORPHA:98863, frequent)
- SYNE1 (spectrin repeat containing nuclear envelope protein 1): Autosomal dominant Emery-Dreifuss muscular dystrophy (ORPHA:98853, frequent)
- LRP6 (LDL receptor related protein 6): coronary artery disease, autosomal dominant 2 (OMIM:610947)
- APOB (apolipoprotein B): Homozygous familial hypercholesterolemia (ORPHA:391665, obligate); hypercholesterolemia, autosomal dominant, type B (OMIM:144010, 7/8)
- ALB (albumin): congenital analbuminemia (OMIM:616000, 2/2)
- APOE (apolipoprotein E): Dysbetalipoproteinemia (ORPHA:412, very frequent)
- LCAT (lecithin-cholesterol acyltransferase): fish eye disease (OMIM:136120)
